positive regulation of relaxation of cardiac muscle
Homo sapiens, Gene Ontology annotations

Any process that activates or increases the frequency, rate or extent of relaxation of cardiac muscle.

Identifier: GO:1901899
Synonyms: up regulation of relaxation of cardiac muscle; up-regulation of relaxation of cardiac muscle; upregulation of relaxation of cardiac muscle
Parent terms: is a positive regulation of relaxation of muscle; is a regulation of relaxation of cardiac muscle
Regulates: positively regulates relaxation of cardiac muscle
Aspect: biological process
Evidence codes: IGI genetic interaction; ISS sequence or structural similarity

Genes annotated directly (2):
- CHGA (chromogranin A): involved in, ISS
- HRC (histidine rich calcium binding protein): involved in, IGI with UniProtKB:B9EIW1 PMID:24125847
